Organism: Rattus norvegicus
Source: TISSUES (Jensen lab), knowledge channel; confidence from 1 to 5
Aspect: BrendaTissueOBO

Genes annotated directly (2):
- Fcgr2a (Fc gamma receptor 2A): confidence 4, UniProtKB-RC
- Klrb1a: confidence 4, UniProtKB-RC

Term: natural killer cell
A large granular lymphocyte capable of killing a tumor or microbial cell without prior exposure to the target cell and without having it presented with or marked by a histocompatibility antigen.
Identifier: BTO:0000914
Parent terms: is a null cell; is a large granular lymphocyte
